GO term: deuterosome
Species: Xenopus laevis
Database: Gene Ontology annotations
Description: A spherical, electron dense, cytoplasmic structure that is involved in de novo assembly of centrioles.
Identifier: GO:0098536
Parent terms: is a intracellular membraneless organelle
Aspect: cellular component
Evidence codes: IDA direct assay

Genes annotated directly (5):
- ccdc78.S (coiled-coil domain containing 78 S homeolog): located in, IDA PMID:24075808
- sass6.L (spindle assembly 6 homolog L homeolog): located in, IDA PMID:24075808
- cdc20b.L (cell division cycle 20B L homeolog): located in, IDA PMID:30405130
- cep152.L (centrosomal protein 152kDa L homeolog): located in, IDA PMID:24075808
- plk4.L (polo like kinase 4 L homeolog): located in, IDA PMID:24075808
